Organism: Sus scrofa
Source: Gene Ontology annotations
Aspect: biological process
Evidence codes: IEA electronic annotation

Genes annotated directly (1):
- WRAP53 (WD repeat containing antisense to TP53): involved in, IEA

GO term: positive regulation of establishment of protein localization to telomere
Any process that activates or increases the frequency, rate or extent of establishment of protein localization to telomere.
Identifier: GO:1904851
Synonyms: positive regulation of establishment of protein localisation to telomere; positive regulation of establishment of protein localization to chromosome, telomeric region; up regulation of establishment of protein localisation to telomere; up regulation of establishment of protein localization to chromosome, telomeric region; up regulation of establishment of protein localization to telomere; up-regulation of establishment of protein localisation to telomere
Parent terms: is a regulation of establishment of protein localization to telomere; is a positive regulation of establishment of protein localization
Regulates: positively regulates establishment of protein localization to telomere
